Gene list: mpdu1
Species: Homo sapiens
Database: Harmonizome dataset GeneRIF Biological Term Annotations
Description: mannose-P-dolichol utilization defect 1. This gene encodes an endoplasmic reticulum membrane protein that is required for utilization of the mannose donor mannose-P-dolichol in the synthesis of lipid-linked oligosaccharides and glycosylphosphatidylinositols. Mutations in this gene result in congenital disorder of glycosylation type If. Alternative splicing results in multiple transcript variants. [provided by RefSeq, Dec 2008] (NCBI Entrez Gene Database, 9526)
Set type: biological term
Association: gene-biological term associations from literature-supported statements describing functions of genes
Measurement: association by literature curation

Genes (3):
- CTNS (cystinosin, lysosomal cystine transporter)
- KDELR1 (KDEL endoplasmic reticulum protein retention receptor 1)
- MPDU1 (mannose-P-dolichol utilization defect 1)
